Organism: Homo sapiens
Source: ChEA3 tissue library, adipose
Content: genes co-expressed with the factor in samples of this tissue

Co-expressed genes (300):
CRTC2, CLK2, SP2, EWSR1, USP21, PHF21A, RNF44, RAB7A, LHFPL6, NXF1, SMG7, MSL1, SEPTIN4, GGA3, RAC1, CNOT3, HNRNPA2B1, PNN, MEF2D, MBD6, HNRNPUL2, PHF1, OTUD5, CAMTA2, SSBP3,
PHC1, SRRM1, CSNK1D, COPS7B, PBX2, DCAF5, LAS1L, VAMP2, GABBR1, PHF12, KDM2A, SERPING1, SF1, GOLGA1, RNF214, PABPN1, ATXN2L, NPR2, ZNF90, SLC48A1, CPSF7, NR1D1, BCL9, XRCC1, CHTOP,
AGER, SYVN1, SF3B2, ATF6B, UBE2Q1, PARP2, TSPAN7, HNRNPH3, MSANTD2, LY6G5B, ZFP36L1, H3P6, QRICH1, MBD1, PLCG1, GPATCH8, HNRNPUL1, GNAO1, RHOJ, CDK5RAP3, GNAS, BMP4, GIT1, PARP6, ZHX2,
USP4, PTPN18, KLF7, CIDEB, ATN1, NCOA5, LPCAT4, TSR2, TMEM198B, IQSEC2, RXRB, LUC7L, MAPK3, RAD9A, RNF220, SLC44A2, HNRNPA3, CALCOCO1, FUS, PRPF38B, GNAI2, IP6K2, HNRNPD, ACTMAP, TBP,
MYO18A, VEZF1, EIF5B, ATAT1, NCOA6, RGL2, SPOP, WAC, ZNF76, EFNB2, CBFA2T3, CDK11B, PAF1, SRSF2, NFYC, PEA15, VPS39, BRD2, ARAP3, CAPNS1, ACIN1, SEC31B, SRSF5, ZMIZ2, PROSER1,
UBAP2L, MATCAP1, TCF7L1, RBM6, PHF2, DTX3, PIAS3, YWHAE, HNRNPM, ZMYM3, CCDC120, KAT2A, ACE, ENTREP1, POU6F1, IL18BP, LSM14A, SLCO3A1, PRPF3, GSTM5, CRIP3, RAB5B, MARCHF9, TESMIN, USB1,
CHKB, C2CD2L, DVL3, HNRNPA1L2, LMO2, POGZ, GDI1, PATL1, CDK11A, ACVR1B, PPP1R13B, ZNF362, FNBP1L, UBE2R2, SRRM2, TTC31, LDB1, MED12, STING1, DDX5, PPP1R3E, CCDC174, STX16, RBPMS, EGFL8,
ARID1A, AHCYL1, GSTM2, HID1, SEMA6D, TAF4, COG1, SYNGAP1, RAPGEFL1, PRR14, SCAF4, TPP1, KANSL3, MPHOSPH8, NRBP2, HIF3A, TMCO6, TMUB2, GSK3A, PHC1P1, ADCY4, CAMK1D, PDE4A, EHD4, TRIM26,
YJEFN3, OLFM1, ERG, TTLL3, TUBG2, ZNF692, PRPF40B, TRIM3, GGA2, NUCLEOLIN, TSPYL2, SEC61A2, NUP214, USP7, CHMP4B, NSUN5P1, PEAR1, ARHGAP1, MSN, RBM25, HECTD3, MLLT6, ANKHD1-EIF4EBP3, XPO7, ARHGAP17,
PABPC1, TBC1D17, HNRNPDL, POM121C, EFHD1, DYNLL2, INTS4P2, PCDH1, DRC5, GNB1, ARF1, RNF167, GLYR1, CTCF, SCN4A, PLCB4, MEF2A, LUC7L3, PPT2, RBM17, FLOT1, PIP4K2C, INTS3, SH2D3C, TMEM214,
ACCS, RBPMS2, FBXL7, SLC26A10P, SPRED2, PKP4, APOD, PLD2, ROBO3, R3HDM1, DMAP1, HSF4, FHIP1B, SRRT, STXBP1, CTD-2369P2.12, SLC25A28, SRSF4, TBC1D13, NASP, PAN2, COLQ, SH3KBP1, MAP4K2, TNPO2,
BRD8, APBB3, GUCY1B1, CTBP2P7, PPFIBP2, DNAJC7, NDST2, LRRC71, MED14, RTL8A, CIZ1, CWC25, ESAM, HDC, YTHDC1, MAPRE2, CCNL2, CASC3, PCIF1, SIDT2, GGNBP2, PRKD2, RP11-231C14.4, POM121, WNT7A

Transcription factor: ZNF384 (zinc finger protein 384)
